Organism: Homo sapiens
Source: miEAA, GO Annotations indirect mature

microRNAs (284):
hsa-let-7b-5p, hsa-miR-106a-5p, hsa-miR-106b-5p, hsa-miR-1200, hsa-miR-122-5p, hsa-miR-1233-5p, hsa-miR-1244, hsa-miR-1255a, hsa-miR-1255b-5p, hsa-miR-125b-5p, hsa-miR-1268a, hsa-miR-1268b, hsa-miR-127-3p, hsa-miR-1283, hsa-miR-1285-3p, hsa-miR-129-5p, hsa-miR-1303, hsa-miR-1307-3p, hsa-miR-130a-3p, hsa-miR-130b-3p, hsa-miR-132-3p, hsa-miR-142-5p, hsa-miR-143-3p, hsa-miR-143-5p, hsa-miR-1470,
hsa-miR-149-5p, hsa-miR-1537-5p, hsa-miR-154-3p, hsa-miR-155-5p, hsa-miR-15a-5p, hsa-miR-15b-5p, hsa-miR-16-5p, hsa-miR-17-3p, hsa-miR-17-5p, hsa-miR-181a-5p, hsa-miR-181b-2-3p, hsa-miR-181b-3p, hsa-miR-185-3p, hsa-miR-18a-3p, hsa-miR-18a-5p, hsa-miR-18b-3p, hsa-miR-1908-5p, hsa-miR-193b-5p, hsa-miR-195-5p, hsa-miR-196a-5p, hsa-miR-196b-5p, hsa-miR-197-3p, hsa-miR-199a-3p, hsa-miR-19a-3p, hsa-miR-19b-3p,
hsa-miR-203a-3p, hsa-miR-205-5p, hsa-miR-20a-5p, hsa-miR-20b-5p, hsa-miR-2110, hsa-miR-214-3p, hsa-miR-216b-5p, hsa-miR-218-5p, hsa-miR-221-5p, hsa-miR-26b-5p, hsa-miR-28-5p, hsa-miR-29a-3p, hsa-miR-301a-3p, hsa-miR-301b-3p, hsa-miR-30a-5p, hsa-miR-3135b, hsa-miR-3150a-3p, hsa-miR-3150b-3p, hsa-miR-3157-3p, hsa-miR-3157-5p, hsa-miR-3173-3p, hsa-miR-3183, hsa-miR-3184-5p, hsa-miR-3187-3p, hsa-miR-320a-3p,
hsa-miR-320b, hsa-miR-329-3p, hsa-miR-335-5p, hsa-miR-342-3p, hsa-miR-34a-5p, hsa-miR-3605-5p, hsa-miR-3609, hsa-miR-3614-3p, hsa-miR-3616-5p, hsa-miR-3621, hsa-miR-3622b-5p, hsa-miR-3652, hsa-miR-3666, hsa-miR-3692-3p, hsa-miR-371b-3p, hsa-miR-375-3p, hsa-miR-378a-3p, hsa-miR-378a-5p, hsa-miR-382-5p, hsa-miR-3927-3p, hsa-miR-3927-5p, hsa-miR-3936, hsa-miR-423-3p, hsa-miR-423-5p, hsa-miR-424-5p,
hsa-miR-4252, hsa-miR-4253, hsa-miR-4261, hsa-miR-4271, hsa-miR-4279, hsa-miR-4286, hsa-miR-4287, hsa-miR-4295, hsa-miR-4297, hsa-miR-4300, hsa-miR-4301, hsa-miR-4324, hsa-miR-4418, hsa-miR-4420, hsa-miR-4422, hsa-miR-4430, hsa-miR-4433a-3p, hsa-miR-4435, hsa-miR-4438, hsa-miR-4469, hsa-miR-4492, hsa-miR-4498, hsa-miR-449b-3p, hsa-miR-4508, hsa-miR-4509,
hsa-miR-450a-2-3p, hsa-miR-4511, hsa-miR-4514, hsa-miR-451a, hsa-miR-454-3p, hsa-miR-454-5p, hsa-miR-455-3p, hsa-miR-4638-5p, hsa-miR-4639-3p, hsa-miR-4643, hsa-miR-4667-3p, hsa-miR-4675, hsa-miR-4685-3p, hsa-miR-4689, hsa-miR-4691-3p, hsa-miR-4691-5p, hsa-miR-4692, hsa-miR-4695-3p, hsa-miR-4695-5p, hsa-miR-4701-5p, hsa-miR-4703-3p, hsa-miR-4708-5p, hsa-miR-4718, hsa-miR-4720-5p, hsa-miR-4723-3p,
hsa-miR-4723-5p, hsa-miR-4725-3p, hsa-miR-4741, hsa-miR-4744, hsa-miR-4755-3p, hsa-miR-4761-3p, hsa-miR-4768-3p, hsa-miR-4770, hsa-miR-4779, hsa-miR-4781-5p, hsa-miR-4784, hsa-miR-4795-5p, hsa-miR-4796-3p, hsa-miR-4799-3p, hsa-miR-483-5p, hsa-miR-484, hsa-miR-487a-3p, hsa-miR-494-3p, hsa-miR-497-5p, hsa-miR-498-5p, hsa-miR-4999-5p, hsa-miR-499a-3p, hsa-miR-499b-3p, hsa-miR-5000-5p, hsa-miR-5001-5p,
hsa-miR-5003-5p, hsa-miR-5008-5p, hsa-miR-504-3p, hsa-miR-504-5p, hsa-miR-509-3-5p, hsa-miR-509-5p, hsa-miR-513a-5p, hsa-miR-5190, hsa-miR-519a-3p, hsa-miR-519b-3p, hsa-miR-519c-3p, hsa-miR-519d-3p, hsa-miR-526b-3p, hsa-miR-544b, hsa-miR-548ah-5p, hsa-miR-548b-3p, hsa-miR-548s, hsa-miR-550a-3p, hsa-miR-5581-5p, hsa-miR-5588-5p, hsa-miR-5590-3p, hsa-miR-5591-5p, hsa-miR-5693, hsa-miR-5698, hsa-miR-573,
hsa-miR-582-3p, hsa-miR-582-5p, hsa-miR-583, hsa-miR-584-5p, hsa-miR-585-3p, hsa-miR-588, hsa-miR-6085, hsa-miR-6088, hsa-miR-6090, hsa-miR-6499-3p, hsa-miR-6512-3p, hsa-miR-660-3p, hsa-miR-663a, hsa-miR-668-3p, hsa-miR-6720-5p, hsa-miR-6726-5p, hsa-miR-6731-3p, hsa-miR-6734-3p, hsa-miR-6741-3p, hsa-miR-6758-5p, hsa-miR-6763-5p, hsa-miR-6769b-3p, hsa-miR-6773-3p, hsa-miR-6777-3p, hsa-miR-6778-5p,
hsa-miR-6780b-5p, hsa-miR-6783-5p, hsa-miR-6786-3p, hsa-miR-6787-5p, hsa-miR-6789-3p, hsa-miR-6791-3p, hsa-miR-6792-3p, hsa-miR-6802-5p, hsa-miR-6808-3p, hsa-miR-6810-5p, hsa-miR-6813-5p, hsa-miR-6815-5p, hsa-miR-6817-3p, hsa-miR-6825-5p, hsa-miR-6827-5p, hsa-miR-6829-3p, hsa-miR-6831-5p, hsa-miR-6835-3p, hsa-miR-6838-5p, hsa-miR-6845-3p, hsa-miR-6846-3p, hsa-miR-6849-3p, hsa-miR-6853-5p, hsa-miR-6856-5p, hsa-miR-6857-5p,
hsa-miR-6858-5p, hsa-miR-6859-3p, hsa-miR-6862-5p, hsa-miR-6865-5p, hsa-miR-6867-3p, hsa-miR-6869-5p, hsa-miR-6870-5p, hsa-miR-6873-3p, hsa-miR-6883-3p, hsa-miR-6888-5p, hsa-miR-6891-5p, hsa-miR-6894-5p, hsa-miR-7-5p, hsa-miR-7106-5p, hsa-miR-7110-3p, hsa-miR-7111-3p, hsa-miR-7111-5p, hsa-miR-7113-3p, hsa-miR-744-5p, hsa-miR-762, hsa-miR-765, hsa-miR-766-3p, hsa-miR-769-5p, hsa-miR-7844-5p, hsa-miR-7854-3p,
hsa-miR-7973, hsa-miR-8073, hsa-miR-9-3p, hsa-miR-920, hsa-miR-922, hsa-miR-92a-3p, hsa-miR-92b-3p, hsa-miR-93-5p, hsa-miR-943

microRNA set: cellular response to dopamine (GO:1903351)
